positive regulation of non-canonical NF-kappaB signal transduction
Caenorhabditis elegans, Gene Ontology annotations

Any process that activates or increases the frequency, rate or extent of the non-canonical NF-kappaB cascade.

Identifier: GO:1901224
Synonyms: activation of non-canonical NF-KB signaling; activation of noncanonical NF-kappaB signaling; activation of noncanonical nuclear factor kappaB (NF-kappaB) pathway; positive regulation of NIK/NF-kappaB cascade; positive regulation of NIK/NF-kappaB signaling; positive regulation of non-canonical NF-KB signaling
Parent terms: is a regulation of non-canonical NF-kappaB signal transduction; is a positive regulation of intracellular signal transduction
Regulates: positively regulates non-canonical NF-kappaB signal transduction
Aspect: biological process
Evidence codes: IBA biological aspect of ancestor

Genes annotated directly (1):
- Y57A10A.31 (RING-type domain-containing protein): involved in, IBA
